Pierpont syndrome
Homo sapiens, GenCC gene-disease validity submissions

Identifier: MONDO:0011213

Genes (1):
- TBL1XR1 (TBL1X/Y related 1): moderate (autosomal dominant, Ambry Genetics); strong (autosomal dominant, Labcorp Genetics (formerly Invitae)) PMID:26769062 PMID:28687524; strong (autosomal dominant, PanelApp Australia) PMID:9450851 PMID:16007632; definitive (autosomal dominant, G2P) PMID:26769062 PMID:28687524; 1 more
